MP_DECREASED_MATURE_B_CELL_NUMBER
Mus musculus, MSigDB 2026.2.Mm, Mammalian Phenotype Ontology

reduced number of the mature form of B cells, a type of lymphocyte whose defining characteristic is the expression of an immunoglobulin complex

Exact source: MP:0008211

Members (230):
Abcg8, Abl1, Ackr3, Adgrg3, Aff1, Aicda, Aire, Akap9, Apoe, Arhgap17, Arhgef1, Arhgef6, Arid3a, Arpc1b, Atp11c, Bach2, Bad, Batf, Bcl10, Bcl2, Bcl3, Bcl6, Birc3, Blnk, Bmal1,
Bmi1, Bst1, Btk, Card11, Ccdc171, Cd19, Cd209b, Cd22, Cd274, Cd4, Cd40, Cd5, Cd59a, Cd6, Cd72, Cd79a, Cd79b, Cd81, Cd84, Cdh17, Clta, Cog6, Cr2, Cxcr2, Cyld,
Dapp1, Dclre1c, Diaph1, Dlk1, Dll1, Dock10, Dock11, Dock2, Dock8, Dph6, Dtx1, Duoxa2, Ebf1, Eef1a2, Elk4, Esr1, Ets1, Ewsr1, Fam110b, Fas, Fcmr, Fgfr4, Fli1, Flt3, Fnip1,
Foxp1, Galnt1, Gimap1, Gimap5, Git2, Gm5544, Gpr183, Gt(ROSA)26Sor, Hax1, Hbs1l, Icos, Ifnb1, Ifng, Ighg1, Ighg2c, Ighm, Igkc, Ikbkb, Ikzf1, Ikzf3, Il21, Il2rg, Il5ra, Il6st, Il7r,
Irf2, Irf4, Irf8, Jak3, Jchain, Kdelr1, Klhl14, Klhl6, Lrrc8a, Lta, Ltb, Ltbr, Lyn, Madcam1, Magt1, Malt1, Maml1, Map3k14, Mfng, Micu1, Mir148a, Mir150, Mir155, Mir210, Ms4a1,
Msh2, Msi2, Mtor, Myb, Mysm1, Nbn, Nckap1l, Nedd9, Nfkb1, Nfkb2, Nfkbia, Nfkbid, Niban3, Nkx2-3, Nlrp1a, Notch2, Npy1r, Parp14, Parvb, Pax5, Paxx, Pbx1, Pdcd1, Pdia6, Pepd,
Pfdn1, Pgm3, Pik3ap1, Pik3cd, Pik3r1, Plcg2, Plcl2, Pld4, Pnp, Polg, Pou2af1, Pou2f2, Prdm1, Prkcb, Prkdc, Ptpn2, Ptpn22, Ptpn6, Ptprc, Rac2, Rag1, Rag2, Rel, Rela, Rgs1,
Rhof, Ric1, Rorc, Rragc, Rras2, Sash3, Sema4d, Sfn, Sh2b3, Sh2d1a, Sh2d3c, Sh3bp2, Siglec1, Siglecg, Sik3, Son, Spi1, Spns2, Sppl2a, St6gal1, Stat1, Sting1, Stk4, Syk, Sytl1,
Tg, Themis, Tle4, Tlr4, Tlr7, Tlr8, Tmem127, Tnf, Tnfrsf11a, Tnfrsf13c, Tnfrsf17, Tnfsf11, Tnfsf13b, Tnfsf15, Tnip1, Tox2, Traf3, Trp53bp1, Unc93b1, Vav1, Vav2, Was, Wbp1l, Wipf1, Xrcc5,
Xrcc6, Zbtb1, Zc3h12c, Zeb1, Zfp574
